Organism: Saccharomyces cerevisiae
Source: YeastEnrichr library GO Cellular Component 2018
Set type: genes annotated to a Gene Ontology cellular component

Genes (12):
MDJ2, MGE1, MGR2, PAM16, PAM17, PAM18, SSC1, TIM17, TIM21, TIM23, TIM44, TIM50

Gene list: mitochondrial inner membrane presequence translocase complex (GO:0005744)
